Organism: Homo sapiens
Source: Alliance of Genome Resources disease annotations
Evidence codes: IAGP association of genotype and phenotype

Associated genes (1):
- KIF1A (kinesin family member 1A): implicated, IAGP

Disease: hereditary spastic paraplegia 30A
A hereditary spastic paraplegia 30 that has material basis in heterozygous mutation in the KIF1A gene on chromosome 2q37.
Identifier: DOID:0070647
Synonyms: autosomal dominant spastic paraplegia 30; autosomal dominant spastic paraplegia 30A; spastic paraplegia 30A; SPG30A
Parent terms: is a autosomal dominant disease; is a hereditary spastic paraplegia 30
